Organism: Canis lupus familiaris
Source: Gene Ontology annotations
Aspect: biological process
Evidence codes: IBA biological aspect of ancestor; IEA electronic annotation

Genes annotated directly (1):
- ACAA1 (acetyl-CoA acyltransferase 1): involved in, IBA; IEA

GO term: phenylacetate catabolic process
The chemical reactions and pathways resulting in the breakdown of phenylacetate.
Identifier: GO:0010124
Synonyms: phenylacetate breakdown; phenylacetate catabolism; phenylacetate degradation
Parent terms: is a xenobiotic catabolic process; is a benzene-containing compound metabolic process; is a monocarboxylic acid catabolic process
